Organism: Homo sapiens
Source: GeneSigDB
Tissue: Liver
Study organism: Human
Platform: Custom cDNA Array
Source paper: PMID 12136251, table31

Genes (9):
- ACP1 (acid phosphatase 1)
- AKR1C2 (aldo-keto reductase family 1 member C2)
- ARHGDIB (Rho GDP dissociation inhibitor beta)
- CYP27A1 (cytochrome P450 family 27 subfamily A member 1)
- MTHFD1 (methylenetetrahydrofolate dehydrogenase, cyclohydrolase and formyltetrahydrofolate synthetase 1)
- PGRMC1 (progesterone receptor membrane component 1)
- PPT1 (palmitoyl-protein thioesterase 1)
- UGP2 (UDP-glucose pyrophosphorylase 2)
- VIM (vimentin)

Signature: Liver_Li02_10genes
Table 3. Gene expression monitoring by DNA microarray and Northern blot. Shown are gene products  accession numbers for each sequence  and the ratio of expression values obtained in cancerous versus normal tissue as accessed by microarray analysis (Fig. 2A B) and Northern blot (Fig. 3)
